# Syndactyly type 5

Organism: Homo sapiens
Source: Orphanet rare diseases and associated genes

A rare non-syndromic syndactyly characterized by soft tissue syndactyly of the 3rd and 4th fingers and the 2nd and 3rd toes associated with metacarpal and metatarsal fusion of the 4th and 5th digits. Shortening of fused metacarpals, ulnar deviation of fingers, interdigital cleft, camptodactyly, short distal phalanges, and absent distal interphalangeal creases have also been reported.

Associated genes (1):
- HOXD13 (homeobox D13): disease-causing germline mutation(s), PMID:17236141

Identifier: ORPHA:93406
Parent terms: is a Non-syndromic syndactyly
